Organism: Caenorhabditis elegans
Source: WormEnrichr library RNAi Phenotypes WormBase 2018
Set type: genes associated with a phenotype

Genes (34):
acs-20, atn-1, bar-1, cdc-42, cua-1, cyk-1, daf-16, exc-14, hgap-2, lev-11, mag-1, myo-1, myo-2, pad-2, pals-22, pals-25, pat-3, pcyt-1, pqn-96, rho-1, sacm-1L, srd-42, tbc-7, tbx-8, tlf-1,
top-1, unc-22, unc-54, unc-60, unc-94, unc-96, unc-98, vps-33.1, wip-1

Gene set: body wall muscle morphology variant WBPhenotype:0000926
